# HCK

Organism: Homo sapiens
Source: Harmonizome dataset KEA Substrates of Kinases
Set type: kinase
Association: substrate-kinase associations from low-throughput or high-throughput phosphoproteomics data
Measurement: association by data aggregation

HCK proto-oncogene, Src family tyrosine kinase. The protein encoded by this gene is a member of the Src family of tyrosine kinases. This protein is primarily hemopoietic, particularly in cells of the myeloid and B-lymphoid lineages. It may help couple the Fc receptor to the activation of the respiratory burst. In addition, it may play a role in neutrophil migration and in the degranulation of neutrophils. Multiple isoforms with different subcellular distributions are produced due to both alternative splicing and the use of alternative translation initiation codons, including a non-AUG (CUG) codon. [provided by RefSeq, Feb 2010] (NCBI Entrez Gene Database, 3055)

Genes (45):
ABL1, ABL2, ACAP2, ADAM15, ALK, ANXA1, AXL, BCR, BLK, BLNK, CBL, CD6, CHST15, CSF2RB, CSF3R, DOK2, ELMO1, EMD, ENAH, EPHB3, FES, FKBP8, HCK, IFNAR1, ITGB3,
ITK, LCP2, PAK2, PDPK1, PECAM1, PKIA, PLCG1, PLCG2, PTK2B, RAF1, RAPGEF1, RIN1, SKAP2, STAT3, STAT5B, TEC, VAV1, WAS, ZC3HAV1, ZNF24

Link: http://www.ncbi.nlm.nih.gov/gene/3055
